Pathway: Cadmium Induces DNA Synthesis and Proliferation in Macrophages
Species: Homo sapiens
Database: SMPDB, Enrichment Map gene sets
Identifier: SMP0063805

Genes (16):
CACNA1C, CACNA1D, CACNA1F, CACNA1S, HRAS, ITPR1, MAP2K1, MAPK1, MAPK3, NFKB1, NFKBIA, PLCB1, PRKCA, PRKCB, RAF1, RELA
